Regulator (lncRNA or gene): LINC00554 (long independently transcribed non-coding RNA 554)
Species: Homo sapiens
Database: LncTarD

Positively regulated targets (2):
- MARCKS (myristoylated alanine rich protein kinase C substrate): Hepatocellular carcinoma, transcriptional regulation, self-renewal(+); PMID 29588366
- MARCKSL1 (MARCKS like 1): Hepatocellular carcinoma, transcriptional regulation, self-renewal(+); PMID 29588366
